GO term: endo-1,3(4)-beta-glucanase activity
Species: Candida albicans SC5314
Database: Gene Ontology annotations
Description: Catalysis of the endohydrolysis of (1->3)- or (1->4)-linkages in beta-D-glucans when the glucose residue whose reducing group is involved in the linkage to be hydrolyzed is itself substituted at C-3. Substrates include laminarin, lichenin and cereal D-glucans.
Identifier: GO:0052861
Parent terms: is a beta-glucanase activity
Aspect: molecular function
Evidence codes: IEA electronic annotation

Genes annotated directly (2):
- ACF2 (Acf2p): enables, IEA
- ENG1 (endo-1,3(4)-beta-glucanase): enables, IEA
